Organism: Homo sapiens
Source: Probes & Drugs

Targets (4):
- NR3C2 (nuclear receptor subfamily 3 group C member 2): biochemical pActivity 7.38
- AR (androgen receptor): biochemical pActivity 6.46
- PGR (progesterone receptor): biochemical pActivity 7.24
- NR3C1 (nuclear receptor subfamily 3 group C member 1): biochemical pActivity 8.36

Compound: PD092851
